# embryonic/larval epidermis

Organism: Drosophila melanogaster
Source: Alliance of Genome Resources curated wild-type expression

Epidermis of the late embryo or larva.

Genes expressed here (73):
- aft (adrift): (embryonic stage 13, immunohistochemistry) PMID:10068643; (embryonic stage 12, immunohistochemistry) PMID:10068643; 16 more
- Als2 (Amyotrophic lateral sclerosis 2): (embryonic stage 13, RNA in situ) PMID:24702731; (embryonic stage 14, RNA in situ) PMID:24702731; 2 more
- bark (bark beetle): (embryonic stage 16, immunohistochemistry) PMID:25704509; (embryonic stage 13, immunohistochemistry) PMID:25704509; 14 more
- Blimp-1 (Blimp-1): (embryonic stage 13, RNA in situ) PMID:20093179
- cdi (center divider): (embryonic stage 13, in situ reporter) PMID:10390152; (embryonic stage 14, in situ reporter) PMID:10390152; 1 more
- CG42327 (uncharacterized protein): (embryonic stage 13, RNA in situ) PMID:16254604; (embryonic stage 14, RNA in situ) PMID:16254604; 2 more
- Chc (Clathrin heavy chain): (embryonic stage 13, immunohistochemistry) PMID:19577664; (embryonic stage 11, immunohistochemistry) PMID:19577664; 14 more
- cher (cheerio): (embryonic stage 14, immunohistochemistry) PMID:21857973; (embryonic stage 13, immunohistochemistry) PMID:21857973; 3 more
- Cht2 (Chitinase 2): (embryonic stage 17, immunohistochemistry) PMID:27832982; (third instar larval stage, immunohistochemistry) PMID:27832982
- cold (coiled): (embryonic stage 13, in situ reporter) PMID:21423573; (embryonic stage 16, RNA in situ) PMID:21423573
- CrebA (Cyclic-AMP response element binding protein A): (embryonic stage 16, immunohistochemistry) PMID:32613751; (embryonic stage 15, immunohistochemistry) PMID:32613751; 1 more
- crp (cropped): (third instar larval stage, RNA in situ) PMID:25888431; (larval stage, immunohistochemistry) PMID:25888431
- Cyp18a1 (Cytochrome P450 18a1): (early third instar larval stage, RNA in situ) PMID:20932968
- Cyp301a1 (Cytochrome P450 301a1): (embryonic stage 17, RNA in situ) PMID:22574182
- Cyp4ae1 (Cytochrome P450 4ae1): (embryonic stage 15, RNA in situ) PMID:19289821; (embryonic stage 14, RNA in situ) PMID:19289821; 2 more
- D (Dichaete): (embryonic stage 15, immunohistochemistry) PMID:17611224; (embryonic stage 14, immunohistochemistry) PMID:17611224; 5 more
- Desi (Desiccate): (larval stage, immunohistochemistry) PMID:26610608; (third instar larval stage, RNA in situ) PMID:20937803
- dimm (dimmed): (larval stage, in situ reporter) PMID:10924469
- dsx-c73A (doublesex cognate 73A): (embryonic stage 16, RNA in situ) PMID:18351665; (embryonic stage 17, RNA in situ) PMID:18351665; 8 more
- e (ebony): (embryonic stage 15, immunohistochemistry) PMID:19715698; (embryonic stage 14, immunohistochemistry) PMID:19715698
- ect (ectodermal): (embryonic stage 16, RNA in situ) PMID:29309404
- Eip75B (Ecdysone-induced protein 75B): (embryonic stage 15, RNA in situ) PMID:20093179
- exp (expansion): (embryonic stage 16, RNA in situ) PMID:24973580; (embryonic stage 17, immunohistochemistry) PMID:24973580; 2 more
- flz (filzig): (embryonic stage 16, RNA in situ) PMID:29309404; (embryonic stage 15, RNA in situ) PMID:29309404
- foxo (forkhead box, sub-group O): (larval stage, in situ reporter) PMID:32427101
- G9a (G9a): (third instar larval stage, immunohistochemistry) PMID:21245904
- gce (germ cell-expressed bHLH-PAS): (wandering third instar larval stage, in situ reporter) PMID:28522854
- GNBP3 (Gram-negative bacteria binding protein 3): (embryonic stage 13, RNA in situ) PMID:16254604; (embryonic stage 16, RNA in situ) PMID:16254604; 2 more
- Hr3 (Hormone receptor 3): (embryonic stage 14, RNA in situ) PMID:20093179
- hry (hairy): (third instar larval stage, in situ reporter) PMID:28305477
- Inx2 (Innexin 2): (embryonic stage 16, RNA in situ) PMID:10352230; (embryonic stage 17, RNA in situ) PMID:10352230
- Kdm2 (Lysine demethylase 2): (third instar larval stage, in situ reporter) PMID:9405303
- kibra (kibra): (pupal stage, in situ reporter) PMID:17166923; (prepupal stage, in situ reporter) PMID:17166923; 1 more
- kune (kune-kune): (embryonic stage 15, immunohistochemistry) PMID:20407131; (embryonic stage 13, immunohistochemistry) PMID:20407131; 2 more
- lncRNA:acal (long non-coding RNA:acal): (embryonic stage 14, RNA in situ) PMID:25710168; (embryonic stage 17, RNA in situ) PMID:25710168; 3 more
- lncRNA:CR43650 (long non-coding RNA:CR43650): (wandering third instar larval stage, in situ reporter)
- Manf (Mesencephalic astrocyte-derived neurotrophic factor): (embryonic stage 15, immunohistochemistry) PMID:19164766
- Met (Methoprene-tolerant): (wandering third instar larval stage, in situ reporter) PMID:28522854
- MsrA (Methionine sulfoxide reductase A): (third instar larval stage, in situ reporter) PMID:21425087; (third instar larval stage, in situ reporter)
- mthl1 (methuselah-like 1): (embryonic stage 11, RNA in situ) PMID:22711569
- mthl10 (methuselah-like 10): (larval stage, RT-PCR) PMID:29229844
- mwh (multiple wing hairs): (embryonic stage 16, RNA in situ) PMID:16254604; (embryonic stage 13, RNA in situ) PMID:16254604; 2 more
- Np (Notopleural): (embryonic stage 17, in situ reporter) PMID:30601807; (embryonic stage 17, RNA in situ) PMID:30601807; 8 more
- NT1 (Neurotrophin 1): (embryonic stage, RNA in situ) PMID:19018662
- obst-A (obstructor-A): (embryonic stage 16, immunohistochemistry); (embryonic stage 17, RNA in situ); 2 more
- ogre (optic ganglion reduced): (embryonic stage 17, RNA in situ) PMID:10352230; (embryonic stage 16, RNA in situ) PMID:10352230
- per (period): (larval stage, in situ reporter) PMID:10842219
- pk (prickle): (embryonic stage 14, immunohistochemistry) PMID:21827745; (embryonic stage 13, immunohistochemistry) PMID:21827745; 2 more
- pxb (pxb): (embryonic stage 14, RNA in situ) PMID:16254604; (embryonic stage 15, RNA in situ) PMID:16254604; 2 more
- rt (rotated abdomen): (embryonic stage 14, RNA in situ) PMID:16219785
- Rtnl1 (Reticulon-like1): (third instar larval stage, in situ reporter) PMID:22543973
- sano (serrano): (embryonic stage, RNA in situ) PMID:19956736; (embryonic stage, in situ reporter) PMID:19956736
- sgg (shaggy): (embryonic stage 16, in situ reporter) PMID:32760087
- sls (sallimus): (third instar larval stage, RT-PCR) PMID:28257485
- smash (smallish): (embryonic stage 13, immunohistochemistry) PMID:29358210; (embryonic stage 14, immunohistochemistry) PMID:29358210
- sn (singed): (embryonic stage 16, in situ reporter) PMID:19592575; (embryonic stage 15, in situ reporter) PMID:19592575; 1 more
- SoxN (SoxNeuro): (embryonic stage 15, immunohistochemistry) PMID:17611224; (dorsal closure stage, immunohistochemistry) PMID:17611224; 5 more
- SPARC (Secreted protein, acidic, cysteine-rich): (embryonic stage 15, immunohistochemistry) PMID:18445681; (embryonic stage 14, immunohistochemistry) PMID:18445681; 2 more
- Spn77Ba (Serpin 77Ba): (larval stage, in situ reporter) PMID:18854145
- spz5 (spatzle 5): (embryonic stage, RNA in situ) PMID:19018662
- spz6 (spatzle 6): (embryonic stage 16, RNA in situ) PMID:11536362
- sqh (spaghetti squash): (embryonic stage 14, immunohistochemistry) PMID:20920606
- stac (staccato): (embryonic stage 16, in situ reporter) PMID:27323327; (embryonic stage 17, in situ reporter) PMID:27323327
- Tbce (Tubulin-binding cofactor E): (larval stage, immunohistochemistry) PMID:19297412
- Ten-m (Tenascin major): (embryonic stage 15, in situ reporter) PMID:21857973; (third instar larval stage, in situ reporter) PMID:24290980
- tim (timeless): (larval stage, in situ reporter) PMID:10842219
- trsn (translin): (third instar larval stage, immunohistochemistry) PMID:17275950
- tw (twisted): (embryonic stage 14, RNA in situ) PMID:16219785
- Uba1 (Ubiquitin activating enzyme 1): (wandering third instar larval stage, in situ reporter)
- uif (uninflatable): (larval stage, immunohistochemistry) PMID:19818339
- vari (varicose): (embryonic stage 14, immunohistochemistry) PMID:18847477; (embryonic stage 15, immunohistochemistry) PMID:18847477; 3 more
- vri (vrille): (embryonic stage 14, immunohistochemistry) PMID:20507356; (embryonic stage 15, immunohistochemistry) PMID:20507356; 1 more
- vvl (ventral veins lacking): (larval stage, immunohistochemistry) PMID:20457811

Further genes annotated to more specific terms (25):
caps, Dad, sr, Awh, CycE, mir-965, Tg, CG16798, heca, CG2765, ct, wg, esg, hh, en, lola, Mes2, dpp, EcR, CG8066, Eip93F, Btk, Jra, ptc, Nos

Identifier: FBbt:00005398
Synonyms: larval epidermis
Parent terms: is a epidermis; part of larval integumentary system
Child terms with annotated genes: histoblast nest (28); embryonic/larval epidermal cell (1)
